Transcription factor: foxh1 (forkhead box H1) (part 2 of 2)
Species: Danio rerio
Database: TFLink, small- and large-scale evidence

Targets, continued:
nme4, nme5, nmrk2, nmt1b, nmt2, nmur1a, nnr, nnt2, noc3l, nog1, nog2, nol4lb, nol6, nolc1, nom1, nomo, nop14, nop2, nop53, nop56, nos1apa, nos2a, notch1a, notch3, noto,
nova1, nox1, noxo1a, npas3, npat, npbwr2a, npdc1a, nphp1, npm1a, nppa, nppcl, nppcl2, npr1a, npsn, nptx2a, nr1d1, nr1d4b, nr1h5, nr2c1, nr2f2, nr2f5, nr2f6a, nr4a1, nr4a3, nr5a1a,
nr5a2, nr6a1a, nrarpa, nras, nrcama, nrde2, nrg1, nrg3b, nrip1a, nrn1b, nrn1lb, nrp1a, nrp2b, nrtn, nrxn1a, nsfa, nsmce2, nt5dc1, nt5dc3, ntd5, ntn1b, ntn4, ntng2b, ntrk2a, nuak2,
nucb1, nucks1b, nudcd2, nudt1, nudt15, nudt18, nudt5, nup133, nup35, nup37, nup43, nup50, nup98, nus1, nutf2, nxf1b, nxt2, oaz1b, oaz2a, ociad1, ociad2, odf2b, odr4, ogdha, ogdhb,
ogg1, ogna, ogt.1, olfce2, olfm1b, olfm2b, olig4, opa3, opn4a, optc, OR119-1, or70a12, or70c1, or80a3, or90b2, or92a4, orc1, orc6, org, ormdl2, os9, osbp, osbp2b, osbpl3a, osbpl5,
osbpl6, osbpl9, oscp1b, ostm1, otofb, otx1, otx2a, otx2b, oxct1a, oxnad1, oxsr1a, p2rx4b, p2rx7, p2ry1, p2ry2.1, p4ha2, p4hb, pa2g4b, pabir2, pabpc1a, pabpc1l, pabpc4, pabpn1, pacs1a, pacsin1a,
pacsin1b, pacsin2, pacsin3, pafah1b1a, pafah1b2, pak4, pak6a, pald1a, palld, palm1b, pam16, pamr1a, pan3, pank1a, panx2, panx3, pappab, papss1, paqr5a, pard6b, parm1, parn, parp6a, parp8, parpbp,
patl1, patz1, pax10, pax1b, pax2a, pax2b, pax3a, pax3b, pax6a, pax6b, pax7b, paxbp1, pbk, pbrm1, pbx1b, pbx2, pbx3b, pbx4, pbxip1a, pcbp3, pcdh10a, pcdh18b, pcdh1g27, pcdh1g28, pcdh1g29,
pcdh1g30, pcdh1g5, pcdh2a26, pcdh2a27, pcdh2a30, pcdh2a33, pcdh8.2, pcgf5a, pcgf5b, pcgf6, pck2, pcloa, pcmt1, pcmtd1, pcmtd2a, pcnt, pcnx1, pcnx2, pcnx4, pcolcea, pcsk1nl, pcsk6, pcxa, pcyox1l, pcyt1aa,
pcyt1ba, pcyt2, pdap1b, pdcd4a, pde10a, pde4d, pde4dip, pde5aa, pde6ha, pde7a, pde9aa, pdgfc, pdgfd, pdhx, pdia3, pdia4, pdlim3b, pdlim4, pdp2, pdpk1a, pdrg1, pds5a, pdxdc1, pdxp, pdzd11,
pea15, pear1, peli1b, peli3, pelo, pelp1, penka, per2, perp, pex16, pex19, pfkfb4a, pfkfb4b, pfkmb, pfkpb, pfn2b, pgap3, pgbd4, pgd, pgpep1l, pgr, phactr1, phactr3b, phactr4b, phaf1,
phb2a, phc2a, phc3b, phf1, phf10, phf12a, phf20l1, phf21ab, phf6, phip, phldb1b, phldb2b, phrf1, phtf2, phyhiplb, phykpl, pi4k2b, pianp, pias1a, pias4a, picalma, picalmb, pif1, pigf, pigo,
pigs, pigw, pik3ap1, pik3c2a, pik3ca, pik3r1, pik3r3b, pimr202, pimr205, pin4, pink1, pip4k2ab, pip4p1a, pip5k1bb, pir, pitpnb, pitpnbl, pitx2, pitx3, pkig, pknox1.1, pkp4, pku300, pla2g15, pla2g4ab,
pla2r1, plagl2, plat, plcb3, plcd3b, plce1, plcl1, plcxd1.2, plcxd2, pld3, pleca, plecb, plekha3, plekha5, plekhd1, plekhf2, plekhm1, plekhm3, plekhn1, plekho1a, plin2, plin6, plk1, plppr2b, plppr3a,
plscr3a, pltp, plxdc1, plxdc2b, plxnb1a, pmaip1, pmela, pmm1, pmp22b, pnisr, pnn, pno1, pnoca, pnp4b, pnp5b, pnpla7b, pnx, poc1a, poc1b, podxl, pofut4, poglut2, pogza, pola2, pold2,
pold4, poldip2, pole2, pole4, polk, polr1c, polr2a, polr2d, polr2eb, polr2h, polr2i, polr3h, polr3k, pop7, popdc3, pora, porcnl, postnb, pot1, pou3f2a, pou3f3b, pou5f3, pou6f2, ppa1a, ppa1b,
pparab, ppfia3, ppiab, ppib, ppifb, ppil1, ppip5k1a, ppl, ppm1aa, ppm1ab, ppm1bb, ppm1e, ppm1g, ppm1ka, ppm1la, ppp1r11, ppp1r13ba, ppp1r13bb, ppp1r13l, ppp1r14c, ppp1r15b, ppp1r1b, ppp1r2, ppp1r3c2a, ppp1r3ca,
ppp1r3cb, ppp1r3g, ppp1r42, ppp2caa, ppp2cb, ppp2r1ba, ppp2r2ab, ppp2r2bb, ppp2r2d, ppp2r5ea, ppp3r1a, ppp4cb, ppp4r2b, ppp4r4, ppp6r2a, ppp6r2b, ppp6r3, ppt1, ppt2a.1, ppwd1, prc1a, prdm13, prdm16, prdx5, prelid3a,
prelid3b, prep, prepl, prf1.3, prg4b, prickle1b, prickle2b, prickle3, prim1, prima1, prkaa2, prkab1a, prkacaa, prkag2a, prkag2b, prkag3b, prkar1ab, prkar2ab, prkcba, prkcea, prkcg, prkcq, prkd1, prkg1b, prkg2,
prmt5, prom1a, prom1b, proser1, prox1a, prpf38a, prpf39, prph, prph2a, prr11, prr12b, prr15la, prrc1, prrx1a, prss12, prss16, prtga, prune2, psap, psd2, psen2, psma3, psma5, psma8, psmb2,
psmc1b, psmc3ip, psmd11a, psmd13, psmd4b, psme2, psme3, ptbp1a, ptbp1b, ptbp2a, ptena, pter, ptf1a, ptger1a, ptger1b, ptger4b, ptgs2a, ptgs2b, pth1r, pth2rb, pth4, pthlha, ptk2ab, ptk7a, ptp4a1,
ptp4a2a, ptp4a3b, ptpdc1a, ptpmt1, ptpn11a, ptpn13, ptpn18, ptpn20, ptpn4a, ptpn5, ptprdb, ptprea, ptprf, ptprga, ptprh, ptprk, ptprnb, ptpro, ptprua, ptprz1b, ptx4, puf60b, puraa, pus10, pvalb4,
pvalb5, pvalb6, pvalb7, pvrl2l, pwwp2a, pwwp2b, pxdn, pxylp1, pycr1a, pygl, pygmb, pygo1, pym1, pyroxd2, qars1, qkia, qkib, quoa, quob, rab10, rab11a, rab11bb, rab11fip1b, rab11fip3, rab11fip4a,
rab11fip4b, rab12, rab21, rab23, rab24, rab25a, rab26, rab2a, rab34a, rab36, rab3aa, rab3da, rab3gap1, rab3gap2, rab41, rab42b, rab5if, rab6bb, rab8a, rabep2, rabgap1l2, rabgef1l, rabggta, rac1a, rac1b,
rad18, rad23aa, rad23ab, rad23b, rad51d, rad52, raf1b, ralab, ralgapa1, ralgdsa, raly, ramp1, ran, ranbp1, rap1aa, rap1gap2b, rap1gapa, rap2ab, rapgef2a, rapgef5a, rapgef5b, rapgef6, raph1b, rars1, rasa1a,
rasa3, rasal2, rasef, rasgef1ba, rasgef1bb, rasgrf2b, rasl12, rassf1, rassf2a, rassf3, rassf5, rassf7a, raver1, rbbp6, rbck1, rbfox1, rbm10, rbm22, rbm26, rbm27, rbm28, rbm33b, rbm44, rbm47, rbm6,
rbms1a, rbms3, rbmx, rbp5, rbp7a, rbpja, rc3h2, rcbtb2, rcc1, rcc2, rcor2, rcor3, rd3, rdh8a, rec114, reck, reep3b, reep5, relb, rell2, renbp, reps1, rerea, rest, ret,
retreg1, retreg2, rev1, rex1bd, rfc2, rfc4, rfesd, rflnb, rftn1a, rfx2, rfx4, rfx7a, rfx7b, rfxank, rfxap, rgl1, rgl2, rgma, rgmb, rgn, rgs12b, rgs13b, rgs19, rgs20, rgs5b,
rgs6, rgs7bpa, rgs7bpb, rhbdf1b, rhoaa, rhoab, rhobtb4, rhogb, rhoq, rhot1a, rhoua, rhpn2, ric8b, rimbp2b, rims1a, rims4, ripor1, ripor2, ripor3, ripply1, ripply2, rlim, rnasekb, rnd1a, rnd1b,
rnd3b, rnf10, rnf113a, rnf121, rnf13, rnf146, rnf166, rnf170, rnf25, rnf38, rnf44, rnf5, rnpep, robo2, rom1a, rom1b, ror2, rorb, rp9, rpa2, rpap2, rpap3, rpl13, rpl17, rpl18,
rpl23, rpl24, rpl28, rpl3, rpl31, rpl32, rpl35, rpl39, rpl41, rpl7, rpl8, rplp0, rplp1, rpn1, rpn2, rpp30, rprd2a, rprd2b, rprma, rps2, rps24, rps25, rps27.2, rps27a, rps27l,
rps6ka4, rragca, rragcb, rrbp1a, rrbp1b, rreb1a, rrm2, rrp12, rsf1b.1, rskra, rsl24d1, rsrc2, rtca, rtf2, rtn1b, rtn4a, rtn4b, rtn4rl2a, rufy2, runx1t1, runx2a, rx2, rxfp2a, rxfp2l, rxfp3.3a1,
rxraa, rybpb, ryr2a, s100u, s1pr2, sack1e, sack1fa, sack1fb, sacs2, saga, sall2, samd14, samd1b, samtor, sap130b, sar1b, sars2, sash1a, sav1, saxo6, sbno2a, sbno2b, sc:d0202, scaf11, scaf4a,
scamp2, scamp4, scaper, scg3, scgn, schip1, scinlb, scmh1, scml2, scn4ab, scn4bb, scnm1, sco2, scpep1, scrib, scrt2, scube1, scube3, scxa, scyl3, sdr16c5a, sebox, sec24a, sec24c, sec61a1a,
sec61a1b, sec61g, sec62, selenom, selenon, selenop2, selenos, selenot1a, selenot2, sema3d, sema3fa, sema3ga, senp1, senp2, senp8, sept2, septin12, septin4a, septin7a, septin7b, septin9a, septin9b, serinc2, serpine2, serpine3,
serpinh1b, serpinh2, sertad2b, sesn1, sesn3, seta, setb, setbp1, setd1a, setd1ba, setd3, setdb1b, sf3b2, sf3b3, sfpq, sft2d2a, sfxn3, sfxn5a, sgf29, sgk1, sgms1b, sgpp1b, sgsm2, sgta, sh2b1,
sh2d1aa, sh2d1ab, sh2d4bb, sh3bgr, sh3bgrl2, sh3bp4a, sh3bp5a, sh3bp5la, sh3gl3b, sh3glb1b, sh3pxd2aa, sh3pxd2b, sh3rf1, sh3rf2, shc1, shda, shdb, shisa2a, shisal1a, shmt1, shmt2, shox, shox2, shprh, shroom3,
shroom4, si:busm1-57f23.1, si:cabz01054394.6, si:cabz01054396.2, si:cabz01069013.3, si:cabz01069020.1, si:ch1073-184j22.1, si:ch1073-281m9.1, si:ch1073-376c22.1, si:ch1073-396h14.1, si:ch1073-464p5.5, si:ch1073-469d17.2, si:ch1073-80i24.3, si:ch211-103f14.3, si:ch211-105j21.9, si:ch211-107m4.1, si:ch211-110p13.9, si:ch211-113a14.24, si:ch211-114c12.2, si:ch211-114c17.1, si:ch211-117c9.1, si:ch211-117c9.5, si:ch211-121a2.4, si:ch211-122l24.6, si:ch211-126i22.5,
si:ch211-126j24.1, si:ch211-129c21.1, si:ch211-132b12.6, si:ch211-132b12.7, si:ch211-133l11.10, si:ch211-133l5.4, si:ch211-136a13.1, si:ch211-137a8.2, si:ch211-139a5.1, si:ch211-13f8.1, si:ch211-13k12.2, si:ch211-14a17.11, si:ch211-151h10.2, si:ch211-151m7.6, si:ch211-152c8.4, si:ch211-158d24.4, si:ch211-159i8.4, si:ch211-15d5.11, si:ch211-161c3.5, si:ch211-161h7.8, si:ch211-161n3.4, si:ch211-165d12.4, si:ch211-165f21.4, si:ch211-168f7.5, si:ch211-170d8.2,
si:ch211-173m16.2, si:ch211-175f12.2, si:ch211-176l24.4, si:ch211-181d7.1, si:ch211-191i18.2, si:ch211-191i18.4, si:ch211-191o15.6, si:ch211-194p6.7, si:ch211-195b11.3, si:ch211-195m9.3, si:ch211-195p4.4, si:ch211-196c10.13, si:ch211-196c10.15, si:ch211-196h16.5, si:ch211-197h24.8, si:ch211-197l9.5, si:ch211-198o12.4, si:ch211-200p22.4, si:ch211-201o1.1, si:ch211-202c21.7, si:ch211-202h22.7, si:ch211-202h22.8, si:ch211-205a14.1, si:ch211-207b24.4, si:ch211-207c6.2,
si:ch211-207d6.2, si:ch211-207l14.1, si:ch211-209a2.2, si:ch211-209f23.6, si:ch211-212d10.2, si:ch211-215d8.2, si:ch211-220f16.2, si:ch211-222l21.1, si:ch211-223p8.8, si:ch211-225b11.4, si:ch211-227m13.1, si:ch211-229l10.9, si:ch211-234c11.3, si:ch211-235f12.2, si:ch211-236d3.4, si:ch211-236l14.4, si:ch211-237l4.6, si:ch211-239j9.1, si:ch211-240l19.6, si:ch211-243j20.2, si:ch211-244c8.4, si:ch211-245j22.3, si:ch211-245n8.4, si:ch211-246i5.5, si:ch211-247j9.1,
si:ch211-250c4.3, si:ch211-255f4.7, si:ch211-255f4.8, si:ch211-257p13.3, si:ch211-259g3.4, si:ch211-259k16.3, si:ch211-260e23.7, si:ch211-260e23.8, si:ch211-262h13.3, si:ch211-262h13.5, si:ch211-266i6.3, si:ch211-266o15.1, si:ch211-284d12.3, si:ch211-284e13.6, si:ch211-284o19.8, si:ch211-285f17.1, si:ch211-286b5.2, si:ch211-28e16.5, si:ch211-51a6.2, si:ch211-51e8.2, si:ch211-57n23.4, si:ch211-63p21.1, si:ch211-67e16.4, si:ch211-67n3.9, si:ch211-71m22.3,
si:ch211-71m22.5, si:ch211-80h18.1, si:ch211-98n17.5, si:ch211-9d9.1, si:ch73-111k22.3, si:ch73-138e16.6, si:ch73-162j3.4, si:ch73-173p19.1, si:ch73-182e20.4, si:ch73-193c12.2, si:ch73-221f6.3, si:ch73-226l13.2, si:ch73-25f10.6, si:ch73-289h5.5, si:ch73-301j1.1, si:ch73-311h14.2, si:ch73-315f9.2, si:ch73-335d12.2, si:ch73-335m24.2, si:ch73-347e22.8, si:ch73-359m17.8, si:ch73-366l1.5, si:ch73-367f21.6, si:ch73-368j24.1, si:ch73-44m9.2,
si:ch73-52f15.5, si:ch73-57f22.2, si:ch73-61d6.3, si:ch73-71c20.5, si:ch73-95l15.5, si:dkey-100n19.2, si:dkey-100n23.5, si:dkey-102f14.7, si:dkey-103d23.3, si:dkey-112e17.1, si:dkey-119m7.4, si:dkey-11c5.11, si:dkey-11p23.7, si:dkey-121a9.3, si:dkey-126g1.9, si:dkey-13e3.1, si:dkey-13p1.4, si:dkey-149i17.7, si:dkey-14d8.1, si:dkey-161l11.76, si:dkey-163f12.11, si:dkey-163m14.2, si:dkey-16p21.8, si:dkey-171c9.3, si:dkey-174n20.1,
si:dkey-182i3.9, si:dkey-183c6.8, si:dkey-188g12.1, si:dkey-191g9.5, si:dkey-193n17.9, si:dkey-195m11.8, si:dkey-19a16.11, si:dkey-19b23.14, si:dkey-1h6.8, si:dkey-206p8.1, si:dkey-207l24.2, si:dkey-209n16.2, si:dkey-20i10.7, si:dkey-20i20.15, si:dkey-20i20.4, si:dkey-20i20.8, si:dkey-217f16.1, si:dkey-21c1.8, si:dkey-21e13.3, si:dkey-21e2.3, si:dkey-225f5.4, si:dkey-226l10.6, si:dkey-229b18.3, si:dkey-22o22.2, si:dkey-230p4.1,
si:dkey-234i14.6, si:dkey-237j10.2, si:dkey-238d18.15, si:dkey-238d18.3, si:dkey-23i12.11, si:dkey-250d21.1, si:dkey-251i10.1, si:dkey-251i10.3, si:dkey-262g12.10, si:dkey-266m15.7, si:dkey-26c10.5, si:dkey-28b4.8, si:dkey-29h14.10, si:dkey-30c15.2, si:dkey-31c13.1, si:dkey-32e23.4, si:dkey-33c12.4, si:dkey-33c9.6, si:dkey-33c9.8, si:dkey-34f9.3, si:dkey-35m8.1, si:dkey-38l22.2, si:dkey-3d18.5, si:dkey-42p14.6, si:dkey-50i6.5,
si:dkey-51a16.9, si:dkey-56m19.5, si:dkey-57c15.1, si:dkey-61l1.4, si:dkey-62k3.6, si:dkey-66g10.2, si:dkey-66i24.8, si:dkey-68o6.5, si:dkey-6n21.13, si:dkey-6n6.1, si:dkey-72l14.3, si:dkey-75a21.2, si:dkey-78l4.10, si:dkey-79d12.5, si:dkey-7i4.21, si:dkey-7j14.6, si:dkey-7l6.3, si:dkey-81j8.6, si:dkey-81l17.6, si:dkey-82i20.2, si:dkey-83f18.14, si:dkey-83f18.8, si:dkey-85k15.6, si:dkey-88l16.5, si:dkey-89b17.4,
si:dkey-92j12.5, si:dkey-93n13.2, si:dkey-94e7.2, si:dkey-94f20.4, si:dkey-97m3.1, si:dkey-9i23.16, si:dkeyp-113d7.1, si:dkeyp-117b11.1, si:dkeyp-23e4.3, si:dkeyp-27e10.3, si:dkeyp-2e4.6, si:dkeyp-34c12.1, si:dkeyp-46h3.3, si:dkeyp-46h3.6, si:dkeyp-46h3.8, si:dkeyp-53d3.3, si:dkeyp-55f12.3, si:dkeyp-68b7.7, si:dkeyp-72h1.1, si:dkeyp-75b4.7, si:dkeyp-79b7.12, si:dkeyp-82a1.8, si:dkeyp-84f3.5, si:dkeyp-84f3.9, si:dkeyp-86d6.2,
si:dkeyp-98a7.1, si:dkeyp-9d4.3, si:rp71-1d10.8, si:rp71-23d18.8, si:zfos-128g4.2, si:zfos-1714f5.3, si:zfos-223e1.2, si:zfos-464b6.2, si:zfos-943e10.1, siah1, sid1, siglec15l, sigmar1, sik2b, sin3ab, sinhcaf, sipa1l2b, siral1, six1a, six3a, six3b, six4a, six7, skib, skic2,
skila, skilb, skor1a, skp1, sla1a, slc10a3, slc10a4, slc12a10.3, slc12a2, slc12a4, slc12a7a, slc13a2, slc13a4, slc15a4, slc16a10, slc16a12b, slc16a1a, slc16a1b, slc16a8, slc17a5, slc17a8, slc1a3a, slc1a3b, slc1a7a, slc20a1a,
slc20a2, slc22a13b, slc22a15, slc22a7b.3, slc23a3, slc24a3, slc24a5, slc24a6a, slc25a10b, slc25a18, slc25a22b, slc25a23b, slc25a24l, slc25a28, slc25a32a, slc25a35, slc25a36a, slc25a40, slc25a44a, slc26a4, slc26a6.1, slc27a4, slc27a6, slc2a15b, slc2a3a,
slc30a1b, slc30a6, slc30a8, slc35a1, slc35a2, slc35a3b, slc35a4, slc35b1, slc35d1a, slc35d1b, slc35f4, slc35h1, slc37a2, slc37a4a, slc38a2, slc38a5b, slc39a6, slc39a8, slc40a1, slc41a2b, slc43a1a, slc44a2, slc44a4, slc44a5b, slc45a1,
slc45a2, slc48a1a, slc4a1b, slc51a, slc5a6b, slc5a9, slc66a2, slc67a1, slc67a2, slc68a1a, slc6a15, slc6a22.1, slc7a11, slc7a14b, slc7a2, slc7a6os, slc7a8a, slc8a1a, slc8a2b, slc9a1a, slc9a1b, slc9a3.2, slc9a6b, slco5a1a, slf2,
slit1a, slitrk4, slka, slmapa, slmapb, sltm, smad10a, smad5, smad6a, smad6b, smad7, smad9, smap2, smarca2, smarca4a, smarcad1a, smarcd3a, smg5, smg9, smim14, smim18, smim20, smim29, smim36, smkr1,
smpd3, smpd4, smtnl1, smtnl2, smurf1, smyd1b, snai1a, snai2, snap23.1, snap91a, snapin, snip1, snrkb, snrnp27, snrnp70, snrpa1, snrpb2, snrpd3, snrpe, sntg1, snw1, snx10a, snx17, snx18b, snx20,
snx25, snx27b, snx9a, soat1, sobpa, sobpb, sorbs1, sorbs2b, sorcs1, sorcs2, sort1b, sos2, sostdc1b, soul3, sox10, sox11a, sox11b, sox19b, sox2, sox6, sox7, sp3b, sp4, sp5a, sp5b,
sp5l, spag1a, spag5, spag9a, spag9b, sparcl2, spata4, spaw, spdl1, spg21, sphk2, spink2.1, spink2.7, spint1a, spint2, spns1, spock2, spon2a, spopla, spred3, spry4, spsb4a, sptan1, sptbn1, sptlc2a,
sptlc2b, sptssa, sptssb, spty2d1, srd5a2a, srfbp1, srgap2, srgap3, srp19, srpra, srprb, srrm4, srsf11, srsf1a, srsf1b, srsf2a, srsf3a, srsf3b, srsf5a, srsf6b, ss18, ssbp2a, ssbp3b, ssbp4, ssh2a,
ssr3, st13, st3gal3b, st3gal4, st3gal7, st3gal8, st6gal2b, st7, st8sia6, stac, stag1b, stag3, stam, stambpb, stambpl1, stard13a, stard13b, stard14, stard4, stard9, stat2, stat3, stat6, stim1a, stip1,
stk11, stk24b, stk25b, stk26, stk35, stk35l, stk36, stk38l, stox1, stox2b, stradb, strip1, strn3, strn4, stt3b, stx16, stx1a, stx3a, stx4, stxbp1a, stxbp5a, stxbp5l, stxbp6, styxl1, sucla2,
suds3, sufu, sulf1, sulf2a, sult2st1, sult4a1, sult6b1, sumo2, sumo3b, sun1b, supt20h, supt3h, supt7l, surf4l, svila, swap70b, swsap1, swt1, sycp3, syndig1l, syne2a, syne2b, syngap1a, syngr1a, synm,
synpra, synrg, syt2a, syt3, syt6a, syt6b, syt7b, sytl5, szl, szrd1, taar1b, tab2, tab3, tac3b, tacc1, taf12, taf13, taf3, taf5l, taf9, tafa4b, tagln3b, tal1, tamm41, tank,
taok2a, taok3a, tapt1a, tardbpa, tax1bp1a, tbc1d1, tbc1d17, tbc1d22b, tbc1d31, tbc1d4, tbce, tbcelb, tbl1x, tbr1b, tbx16l, tbx18, tbx20, tbx3a, tbx3b, tbx5a, tbx5b, tbxta, tc2n, tcea1, tcea3,
tceanc2, tcf23, tcf25, tcf3a, tcf7, tcf7l1b, tcn2, tcp11l2, tdgf1, tdh, tdp2b, tdrd1, tdrd3, tdrd7a, tead1a, tead3b, tecrb, tefa, tefb, tefm, tektl1, tenm2a, tenm3, tent4a, tent4b,
tent5aa, tent5d, tepsin, terb1, terf1, terf2, tert, tet1, tet2, tet3, tex26, tex36, tex55, tex9, tfa, tfap2a, tfap2b, tfap2c, tfap2e, tfdp1b, tfdp2, tgfb1a, tgfb2, tgfbi, tgfbr1b,
tgif1, tgm2b, thada, thbd, thbs1b, thbs2b, thbs3b, thg1l, thoc2, thrap3b, thy1, tiam1a, timeless, timm10b, timm22, timm29, timp2a, timp4.3, tinf2, tjp1a, tjp2a, tjp2b, tk1, tk2, tlcd3ba,
tlcd3bb, tlcd5a, tle2a, tle2b, tle3a, tle3b, tlk1b, tlk2, tlr21, tlx3b, tm4sf1, tm4sf5, tm9sf1, tmcc3, tmco4, tmco6, tmed1b, tmed2, tmed4, tmeff2b, tmem101, tmem107l, tmem109, tmem117, tmem119a,
tmem120aa, tmem131, tmem132e, tmem14ca, tmem150ab, tmem151bb, tmem160, tmem163b, tmem164, tmem169a, tmem17, tmem170b, tmem176, tmem184ba, tmem198ab, tmem204, tmem205, tmem208, tmem238a, tmem243b, tmem264, tmem30b, tmem38a, tmem42a, tmem51a,
tmem54a, tmem65, tmem71, tmem79a, tmem81, tmem88b, tmem8b, tmem97, tmod4, tmsb, tmsb1, tmsb4x, tmt1a.1, tmtc1, tmx2b, tmx3a, tmx4, tnfaip1, tnfaip3, tnfaip8l1, tnfrsf21, tnfsf10, tnfsf10l, tnfsf10l3, tnika,
tnikb, tnk2b, tnks1bp1, tnksa, tnksb, tnni2a.4, tnni2b.1, tnnt3a, tnnt3b, tnrc18, tns3.2, tob1a, tob1b, tom1l2b, tomm20a, tomm6, top2a, tor1, tor4aa, tp53, tp63, tp73, tpbg, tpbg1b, tpcn1,
tpd52l2b, tpi1a, tpi1b, tpm1, tpm3, tpm4a, tprb, tprn, tpst1, tpst1l, tpte, tpx2, trabd2b, tradv3.0.4, trak1a, trappc10, trappc3, trappc8, trim33l, trim35-20, trim35-28, trim35-31, trim35-7, trim36, trim3b,
trim44, trim46b, trim54, trim8b, trioa, trip12, trip13, trip6, trit1, trmo, trmt1l, trmt61b, trmt9b, troap, trpc4apa, trpc4b, trpc6b, trpc7a, trpc7b, trpm2, trpm4a, trpm5, trpm7, tsc22d2, tsc22d3,
tsen54, tsg101b, tshz3b, tsku, tsnare1, tspan14, tspan18b, tspan3a, tspan5a, tspan7, tsr1, ttbk1b, ttbk2a, ttc13, ttc21b, ttc3, ttc36, ttc39c, ttc41, ttc7b, ttf1.5, tti1, ttll10, ttll7, ttn.2,
ttpa, ttpal, ttr, ttyh2, ttyh3a, ttyh3b, tuba8l4, tubb2, tubgcp4, tulp4a, tusc3, twf2, txk, txnipa, txnl1, txnrd2.2, txnrd3, tyro3, tyw5, u2af2b, uacaa, ubald1a, ubald2, ubap1, ubap2a,
ubap2b, ubap2l, ubash3ba, ubb, ube2a, ube2c, ube2d1a, ube2d2, ube2d3, ube2j1, ube2j2, ube2m, ube2r2, ube3a, ube3d, ube4a, ube4b, ubl3a, ubl3b, ubp1, ubr2, ubr3, ubr4, ubtd1a, ubtd1b,
ubtfl, ucmaa, ucn1, ufd1l, ufsp2, ugp2b, ugt1b7, ugt2a5, ugt5c3, ugt8, ulk4, unc119b, unc13ba, unc13d, unc5b, unc5da, uncx4.1, unk, unkl, unm_sa34860, uox, upb1, upf2, uprt, uqcc2,
uqcc4, uqcrc2a, usb1, use1, usf2, ush1ga, ush1gb, ushbp1, usp10, usp11, usp18, usp19, usp21, usp24, usp2a, usp2b, usp34, usp36, usp39, usp44, usp53b, usp54a, usp6nl, usp7, uspl1,
utp11, uts2r1, uvssa, vars2, vash1, vash2, vat1, vav2, vax2, vcam1a, vcana, vdac1, vdra, ved, vegfaa, vegfab, vegfba, vegfc, vegfd, ventx, vgll3, vgll4b, vgll4l, vimr1, vipb,
vipr2, vkorc1l1, vldlr, vma12, vox, vps13c, vps16, vps26b, vps26c, vps35, vps36, vps51, vps54, vps72b, vrk1, vrtn, vsig8a, vsnl1b, vstm2lb, vsx1, vwa10.2, vwa2, vwf, waplb, wasf3b,
washc2c, wbp1la, wbp1lb, wdfy1, wdfy4, wdr18, wdr38, wdr44, wdr46, wdr7, wdr76, wee2, whamm, wipf1b, wipf2a, wipi1, wizb, wls, wnk1b, wnk2, wnk4b, wnt10a, wnt11, wnt16, wnt2,
wnt2bb, wnt3a, wnt7ba, wnt7bb, wnt8a, wnt8b, wrap53, wrap73, wsb1, wsb2, wscd2, wwc3, wwox, wwp2, xab2, xbp1, xiap, xirp2a, xk, xkr6a, xpc, xpnpep3, xpo1a, xpo1b, xpo5,
xpo6, xpr1b, xrcc1, xrcc6, xrn2, xrra1, yap1, yeats2, yipf1, yipf2, ylpm1, yme1l1a, ypel1, ypel3, yrk, ythdc1, ythdf1, ywhabl, ywhag1, ywhaqb, ywhaz, zar1, zbed4, zbed4l2, zbtb11,
zbtb16a, zbtb16b, zbtb18, zbtb22b, zbtb35, zbtb4, zbtb41, zbtb47a, zbtb47b, zc3h10, zc3h14, zc3h15, zc3h3, zc3h7bb, zcchc10, zcchc2, zcchc24, zcchc4, zcchc8, zdhhc13, zdhhc16b, zdhhc18a, zdhhc18b, zdhhc2, zdhhc20a,
zdhhc20b, zdhhc5a, zdhhc6, zdhhc8a, zdhhc9, zeb1b, zeb2b, zfand4, zfand5b, zfat, zfp36l1b, zfp36l2, zfp91, zfr, zfx, zgc:110006, zgc:110540, zgc:123105, zgc:153867, zgc:162936, zgc:194285, zgc:66474, zic3, zic6, zmat5,
zmiz2, zmp:0000000930, zmp:0000001048, zmp:0000001103, zmp:0000001200, zmym2, zmym4.1, znf1003, znf1004, znf1005, znf1011, znf1035, znf1047, znf1061, znf1063, znf1067, znf1091, znf1153, znf1175, znf1181, znf143b, znf207b, znf277, znf280d, znf281a,
znf292a, znf296, znf367, znf384a, znf385a, znf385b, znf414, znf438, znf45l, znf521, znf532, znf536, znf593, znf609b, znf618, znf652, znf654, znf687a, znf704, znf710a, znf710b, znf800a, znf804a, znf804b, znf831,
znf990, znfl1c, znfl1l, znfx1, znrf1, zp3d.1, zpld1b, zrsr2, zswim5, zwilch, zyx, zzef1, zzz3
